Gene set: LINC01224
Species: Homo sapiens
Database: Enrichr library lncHUB lncRNA Co-Expression
Set type: genes whose expression correlates most with the named gene across public RNA-seq samples
Resource: https://amp.pharm.mssm.edu/lnchub/

Genes (100):
- ASF1B (anti-silencing function 1B histone chaperone)
- AURKA (aurora kinase A)
- BUB1 (BUB1 mitotic checkpoint serine/threonine kinase)
- CCNB1 (cyclin B1)
- CCNB2 (cyclin B2)
- CDC20 (cell division cycle 20)
- CDC25A (cell division cycle 25A)
- CDC25C (cell division cycle 25C)
- CDCA3 (cell division cycle associated 3)
- CDCA8 (cell division cycle associated 8)
- CDT1 (chromatin licensing and DNA replication factor 1)
- CENPA (centromere protein A)
- CHERP (calcium homeostasis endoplasmic reticulum protein)
- CKS1B (CDC28 protein kinase regulatory subunit 1B)
- CKS2 (CDC28 protein kinase regulatory subunit 2)
- CLDN3 (claudin 3)
- CLDN6 (claudin 6)
- DCAF15 (DDB1 and CUL4 associated factor 15)
- DPH2 (diphthamide biosynthesis 2)
- DPPA3 (developmental pluripotency associated 3)
- ESPL1 (extra spindle pole bodies like 1, separase)
- FCHO1 (FCH and mu domain containing endocytic adaptor 1)
- FOXM1 (forkhead box M1)
- FRAT2 (FRAT regulator of Wnt signaling pathway 2)
- GDF3 (growth differentiation factor 3)
- GINS1 (GINS complex subunit 1)
- H2AX (H2A.X variant histone)
- HJURP (Holliday junction recognition protein)
- HMGA1 (high mobility group AT-hook 1)
- HNRNPAB (heterogeneous nuclear ribonucleoprotein A/B)
- HPDL (4-hydroxyphenylpyruvate dioxygenase like)
- HROB (homologous recombination factor with OB-fold)
- KIF18B (kinesin family member 18B)
- LIPT2 (lipoyl(octanoyl) transferase 2)
- MAP1S (microtubule associated protein 1S)
- MFSD11 (major facilitator superfamily domain containing 11)
- MIS18A (MIS18 kinetochore protein A)
- MIX23 (mitochondrial matrix import factor 23)
- MRPL3 (mitochondrial ribosomal protein L3)
- MRPL4 (mitochondrial ribosomal protein L4)
- MRS2 (magnesium transporter MRS2)
- MYBL2 (MYB proto-oncogene like 2)
- NACC1 (nucleus accumbens associated 1)
- NCBP2AS2 (NCBP2 antisense 2 (head to head))
- NDC1 (NDC1 transmembrane nucleoporin)
- NEK2 (NIMA related kinase 2)
- NIF3L1 (NGG1 interacting factor 3 like 1)
- NR2F6 (nuclear receptor subfamily 2 group F member 6)
- NUDT15 (nudix hydrolase 15)
- OIP5 (Opa interacting protein 5)
- ORC1 (origin recognition complex subunit 1)
- ORC6 (origin recognition complex subunit 6)
- PARS2 (prolyl-tRNA synthetase 2, mitochondrial)
- PDCD2L (programmed cell death 2 like)
- PHB2 (prohibitin 2)
- PIF1 (PIF1 5'-to-3' DNA helicase)
- PLK1 (polo like kinase 1)
- POC1A (POC1 centriolar protein A)
- PTMA (prothymosin alpha)
- RAD51AP1 (RAD51 associated protein 1)
- RAD54L (RAD54 like)
- RANBP1 (RAN binding protein 1)
- RAVER1 (ribonucleoprotein, PTB binding 1)
- RBM38 (RNA binding motif protein 38)
- RFC3 (replication factor C subunit 3)
- RPL18A (ribosomal protein L18a)
- RPS10 (ribosomal protein S10)
- RPS10-NUDT3 (RPS10-NUDT3 readthrough)
- RPS7 (ribosomal protein S7)
- SAMD1 (sterile alpha motif domain containing 1)
- SGO1 (shugoshin 1)
- SINHCAF (SIN3-HDAC complex associated factor)
- SKA3 (spindle and kinetochore associated complex subunit 3)
- SLC29A2 (solute carrier family 29 member 2)
- SNRPB (small nuclear ribonucleoprotein polypeptides B and B1)
- SNRPC (small nuclear ribonucleoprotein polypeptide C)
- SPC25 (SPC25 component of NDC80 kinetochore complex)
- SRSF2 (serine and arginine rich splicing factor 2)
- STIL (STIL centriolar assembly protein)
- TEAD4 (TEA domain transcription factor 4)
- TGIF2 (TGFB induced factor homeobox 2)
- TIMCC (TIM double twin CX3C motif chaperone)
- TONSL (tonsoku like, DNA repair protein)
- TPX2 (TPX2 microtubule nucleation factor)
- TRAIP (TRAF interacting protein)
- TROAP (trophinin associated protein)
- TTK (TTK protein kinase)
- UBE2C (ubiquitin conjugating enzyme E2 C)
- UBE2S (ubiquitin conjugating enzyme E2 S)
- UBE2T (ubiquitin conjugating enzyme E2 T)
- USP28 (ubiquitin specific peptidase 28)
- WT1 (WT1 transcription factor)
- YBX2 (Y-box binding protein 2)
- ZNF257 (zinc finger protein 257)
- ZNF492 (zinc finger protein 492)
- ZNF600 (zinc finger protein 600)
- ZNF670-ZNF695 (ZNF670-ZNF695 readthrough (NMD candidate))
- ZNF695 (zinc finger protein 695)
- ZNF738 (zinc finger protein 738)
- ZNF93 (zinc finger protein 93)
